# SIX6 (SIX homeobox 6)

Organism: Homo sapiens
Source: ChEA3 tissue library, brain
Content: genes co-expressed with the factor in samples of this tissue

Co-expressed genes (300):
VAX1, KCNK18, AC006987.5, REM1, MUC5AC, SIX3, FZD5, CFC1B, EFNA5, LRRC3C, PTCRA, SBK2, HMGB3P21, RAX, LEFTY2, RP11-576N17.3, SPINT4, OR52E5, RP11-478C6.4, LMAN1, PMEL, SHISA2, SLC7A8, FEZF1, SKIDA1,
GPC4, HNRNPMP2, CPXM1, PAMR1, GCGR, RPL7AP57, PGGHG, BNIP3P19, IBSP, RP11-57G22.1, CAPN6, VGLL2, NR6A1, RD3L, GPC3, LRP2, MAGED4B, IRS4, EFNA2, CACNA1H, MFAP2, ATP6V1B1, KRT19P1, CCNG1, DCT,
RP11-344E13.1, TRARG1, VAT1, ERICH5, GARIN5B, P2RX2, TYRP1, GNG10P1, PASD1, CPAMD8, TRPM1, VAT1L, CFC1, MEST, CTB-162E12.1, MAGED4, ACTN3, CHPF, SFRP5, CCL26, FBLN1, LTBP4, RP11-411G2.1, SALL4, RP11-85G20.2,
FBN2, PARD6B, OBSL1, RSL24D1P6, IGHV7-81, SDK2, DDR1, TYR, RP11-303G3.9, IGHV4-59, NKX2-2, AC234582.2, H1-0, RP11-466H18.1, OR13K1P, ALPK3, SALL2, GSTP1, SFRP2, SERPINF1, WFDC5, FRZB, OC90, PGM5, MMP15,
UBA1, IFT140, WDR6, NYNRIN, COL2A1, RIPPLY1, LAPTM4A, RP11-302M6.4, PRKCSH, SEMA6A, AC012362.3, TTYH3, RP11-486B10.4, FKBP10, SFRP1, CRYBB3, PRSS33, ISLR2, UTS2, TMEM88, KIF26A, GREB1L, MTCO1P3, RP11-545J16.1, RPL23AP72,
SLC2A1, COL18A1, UBD, NONO, CLIC1, EIF3LP1, POMC, RP6-24A23.6, AC068135.1, FOXA3, GRAMD1A, PTPRS, EIF4EP2, RPS3A, CNN2, ADAMTSL1, MTND1P34, OTX2, PRTG, SST, BAG6, RPS16P9, RP11-240B13.2, NIPSNAP1, USP44,
LAMB2, MAMDC2, PDLIM7, ARL4C, GPR50, RP3-407E4.4, PXDN, FGF8, SF3A2, RPL8, TULP1, RPS2P5, LRP5, GJA1, SHISA5, CNTFR, PRH2, KIRREL1, IGFBP2, HPSE2, GPX4, SINHCAF, RPS11, SNRPFP1, GUCA1A,
NECTIN2, DEFB108C, NKX6-2, EEF1G, CEACAMP2, RP11-217O12.1, IGF1R, CRYAA, DAPL1, GPC6, STRN4, APLP2, NELL2, HNRNPA1, CPSF1, KDELR1, NOS2, PLK1, ZNF521, GAPDH, ACHE, CENPVL3, SEMA3A, YWHAE, RP11-120I21.3,
VSX2, CD276, SELENON, P4HA1, TBC1D3K, BCAM, YWHAZ, PLPPR3, RBPJP7, SULF1, SPACA5, PLXNA1, ENTPD4, CAV3, VCL, AGR3, BCL6B, GPHA2, SERPINH1, MYCLP2, FYCO1, OR2L1P, HNRNPC, FSTL1, PLD3,
EIF2S3, TOP3B, RP11-648L3.1, GPX8, E2F4P1, PTPRH, SCARF2, PRUNE1P1, RP11-432M8.19, BRD3, CUL7, ARF4, VIPR2, HSPE1P3, NR5A1, NPEPL1, RP11-641D5.1, SALL4P7, ATP5MC2, ISYNA1, TRIM28, LSP1P1, DCAF12L1, ENO1, CXADR,
PBX2, SLC39A7, SPON1, SLC34A3, MTCO1P14, CRYBG2, GNAS, VGF, RP11-589C21.1, OVOL2, ILK, PAN3, GANAB, CROCC, PCDHGB6, RP11-206L10.2, P4HB, SHC2, SLC16A5, SDHCP4, ZFHX4, TRH, PRG2, PTP4A3, PDIA3,
SLC5A4, NT5DC2, TPM2, MEGF6, CLEC18C, CRHBP, CLEC19A, ZIC2, SERINC5, BST2, G3BP1, STRA6, OBSCN, ARID3C, AL662852.1, AL929561.1, BX248413.1, CR388407.1, CR547123.1, CR933783.1, MXRA8, PITPNM1, SESN3, TNXA, EIF3E
